CTSC
Homo sapiens, Harmonizome dataset Pathway Commons Protein-Protein Interactions

cathepsin C. The protein encoded by this gene, a member of the peptidase C1 family, is a lysosomal cysteine proteinase that appears to be a central coordinator for activation of many serine proteinases in immune/inflammatory cells. It is composed of a dimer of disulfide-linked heavy and light chains, both produced from a single protein precursor, and a residual portion of the propeptide acts as an intramolecular chaperone for the folding and stabilization of the mature enzyme. This enzyme requires chloride ions for activity and can degrade glucagon. Defects in the encoded protein have been shown to be a cause of Papillon-Lefevre syndrome, an autosomal recessive disorder characterized by palmoplantar keratosis and periodontitis. Multiple transcript variants encoding different isoforms have been found for this gene. [provided by RefSeq, Jul 2008] (NCBI Entrez Gene Database, 1075)

Link: http://www.ncbi.nlm.nih.gov/gene/1075
Set type: interacting protein
Association: protein-protein associations from low-throughput or high-throughput protein-protein interaction data
Measurement: association by data aggregation

Genes (28):
- HLA-DQA2 (major histocompatibility complex, class II, DQ alpha 2)
- HLA-DQA1 (major histocompatibility complex, class II, DQ alpha 1)
- HLA-DQB1 (major histocompatibility complex, class II, DQ beta 1)
- MAX (MYC associated transcriptional regulator X)
- ADSL (adenylosuccinate lyase)
- ANKMY2 (ankyrin repeat and MYND domain containing 2)
- CAPN1 (calpain 1)
- UBC (ubiquitin C)
- HLA-DRA (major histocompatibility complex, class II, DR alpha)
- CST7 (cystatin F)
- HLA-DQB2 (major histocompatibility complex, class II, DQ beta 2)
- HLA-DRB4 (major histocompatibility complex, class II, DR beta 4)
- HLA-DRB5 (major histocompatibility complex, class II, DR beta 5)
- HLA-DPA1 (major histocompatibility complex, class II, DP alpha 1)
- CD74 (CD74 molecule)
- SUMO1 (small ubiquitin like modifier 1)
- CD81 (CD81 molecule)
- ARIH1 (ariadne RBR E3 ubiquitin protein ligase 1)
- ARMC9 (armadillo repeat containing 9)
- MYC (MYC proto-oncogene, bHLH transcription factor)
- TAF1 (TATA-box binding protein associated factor 1)
- UBA2 (ubiquitin like modifier activating enzyme 2)
- HLA-DPB1 (major histocompatibility complex, class II, DP beta 1)
- HLA-DRB1 (major histocompatibility complex, class II, DR beta 1)
- NEDD8 (NEDD8 ubiquitin like modifier)
- XRN2 (5'-3' exoribonuclease 2)
- FBXO6 (F-box protein 6)
- HLA-DRB3 (major histocompatibility complex, class II, DR beta 3)
